Organism: Saccharomyces cerevisiae S288C
Source: Gene Ontology annotations
Aspect: biological process
Evidence codes: IMP mutant phenotype

Genes annotated directly (1):
- MCM21 (Mcm21p): involved in, IMP PMID:26653857

GO term: negative regulation of meiotic DNA double-strand break formation involved in reciprocal meiotic recombination
Any process that stops, prevents or reduces the frequency, rate or extent of meiotic DNA double-strand break formation involved in reciprocal meiotic recombination.
Identifier: GO:1905262
Synonyms: down regulation of meiotic DNA double-strand break formation involved in reciprocal meiotic recombination; down-regulation of meiotic DNA double-strand break formation involved in reciprocal meiotic recombination; downregulation of meiotic DNA double-strand break formation involved in reciprocal meiotic recombination
Parent terms: is a negative regulation of meiotic DNA double-strand break formation; is a regulation of meiotic DNA double-strand break formation involved in reciprocal meiotic recombination
Regulates: negatively regulates meiotic DNA double-strand break formation involved in reciprocal meiotic recombination
